Organism: Danio rerio
Source: FishEnrichr library Anatomy GeneRIF
Set type: genes linked to the term through PubMed papers that mention both

Genes (18):
sgca, zeb1a, epcam, gpx4a, rac3b, pou5f3, klf2b, wnt8a, myh10, rfng, klf17, chuk, irf6, cldne, zeb1b, klf2a, gpx4b, cfl1l

Gene list: blastoderm
